# spindle assembly checkpoint

Organism: Homo sapiens
Source: Harmonizome dataset GO Biological Process Annotations
Set type: biological process
Association: gene-biological process associations from curated gene annotations
Measurement: association by literature curation

A cell cycle checkpoint that delays the metaphase/anaphase transition until the spindle is correctly assembled and chromosomes are attached to the spindle. (Gene Ontology, GO_0071173)

Genes (32):
BUB3, CDC23, CDC20, UBE2D1, CDC27, CDC26, ZNF207, BUB1, PLK1, PSMG2, APC, ATM, MAD2L2, ANAPC11, TEX14, ANAPC7, MAD2L1, TTK, KLHL22, MAD1L1, ANAPC10, UBE2E1, ANAPC5, BUB1B, KNL1,
CENPF, CDC16, ANAPC2, ANAPC4, ANAPC1, UBE2C, TPR

Link: http://amigo.geneontology.org/amigo/term/GO:0071173
